# MP_ENLARGED_LIVER

Organism: Mus musculus
Source: MSigDB 2026.2.Mm, Mammalian Phenotype Ontology

larger than average size of the liver

Members (267):
1700034E13Rik, 2010003K11Rik, a, Aass, Abcb11, Abcb4, Abcc2, Abcd3, Abcg5, Abcg8, Acan, Acot12, Acox1, Acoxl, Acsm3, Acvrl1, Afdn, Agl, Agpat2, Ahr, Aida, Akr1b7, Alkbh7, Alms1, Amacr,
Angptl3, Ank1, Arg1, Arid4a, Arnt2, Asxl1, Atp5if1, Atp8b1, Babam1, Bbs2, Bbs4, Bckdk, Bhlha15, Bhmt, Bpnt1, Bscl2, C9orf72, Cand1, Cav1, Cbs, Ccdc154, Ccr2, Cd36, Ces2a, Chordc1,
Chst2, Clasp1, Clca2, Clcnkb, Cldn12, Clspn, Col1a1, Cpe, Ctsa, Ctsg, Cybrd1, Cyp11b1, Cyp19a1, Cyp1a1, Cyp27a1, Cyp2c70, Cyp4v3, Decr1, Dguok, Dlk1, Dmd, Dnajc15, Entpd5, Epha6, Esr2,
Extl3, Fabp2, Fads2, Fas, Fasl, Fech, Ffar4, Fgf21, Fhip2b, Flcn, Fnip1, Foxp3, G6pc1, Galnt3, Gapvd1, Gba1, Gcgr, Gfi1b, Gna15, Gnmt, Gpat3, Gpi1, Gpr101, Gpr12, Gpr45,
Gpr61, Grb10, Grn, Gstz1, Gtf2ird1, Hacd3, Hacl1, Hadha, Hgsnat, Hint2, Hmgcs2, Hnf1a, Hoxc13, Hpcal1, Ids, Ifitm1, Igf2, Igf2bp2, Igf2r, Igfbp2, Igfbp3, Iigp1c, Il18bp, Il1r1, Insr,
Irag1, Irf8, Jak1, Kbtbd2, Klf3, Klf6, Kmt2a, Kmt2b, Krt18, Lactb2, Lcn2, Ldha, Ldlr, Lep, Lepr, Letmd1, Lgals3, Lgmn, Lipa, Lpin1, Lrp6, Lta, Luc7l, Marveld2, Mat1a,
Mc4r, Mecp2, Mettl23, Mlxipl, Mss51, Mtss1, Mvk, Nadk2, Ncoa6, Ndfip1, Neil1, Nlrp3, Nos3, Npbwr1, Npc1, Npy6r, Nr1h3, Nr1h4, Nup42, Nwd1, Oca2, Opa3, Orm2, Osmr, Otc,
Padi4, Pappa2, Pck1, Pdcd1, Pex1, Pex7, Phkb, Pkd2, Pkhd1, Pla1a, Plaat3, Plekhn1, Ppa1, Ppara, Pparg, Ppargc1b, Ppp2r5a, Ppt2, Prdx5, Prep, Pstpip1, Pygl, Pzp, Rap1gds1, Rasgrp1,
Rdh1, Retnlb, Rgs9, Sart1, Sc5d, Scg5, Scp2, Sec61a1, Serpina12, Sgsh, Shld1, Sirt7, Slc13a1, Slc25a17, Slc29a3, Slc37a4, Slc5a10, Slc9b1, Smap1, Smg1, Smpd1, Socs1, Sod2, Spi1, Spin4,
Spta1, Sptb, Sqstm1, Stat5b, Steap4, Stk11, Stx2, Tbl1xr1, Tet2, Tiparp, Tle4, Tmed6, Tnf, Tnfaip8l1, Tnfrsf11a, Traf6, Trap1, Trex1, Trim37, Trp53, Trp53inp1, Trp53inp2, Ttc7, Txnip, Tysnd1,
Uaca, Ubtf, Urah, Uros, Wars1, Wdfy2, Wdfy3, Wdr11, Wdr49, Whrn, Wnt5a, Xrcc5, Xylt2, Zbed6, Zc3h8, Zdhhc13, Zscan10

Exact source: MP:0000599
